GO term: clathrin coat of coated pit
Species: Arabidopsis thaliana
Database: Gene Ontology annotations
Description: The coat found on coated pits and the coated vesicles derived from coated pits; comprises clathrin and the AP-2 adaptor complex.
Identifier: GO:0030132
Parent terms: is a clathrin coat; is a plasma membrane protein complex; part of clathrin-coated pit
Child terms with annotated genes: AP-2 adaptor complex (4)
Aspect: cellular component
Evidence codes: IEA electronic annotation

Genes annotated directly: part of, IEA (5):
AT2G20760, AT3G08530, AT3G11130, AT3G51890, CLC2

Further genes annotated to more specific terms (4):
- AT5G46630 (Clathrin adaptor complexes medium subunit family protein)
- AT1G47830 (SNARE-like superfamily protein)
- AT5G22780 (Adaptor protein complex AP-2, alpha subunit)
- alpha-ADR (alpha-adaptin)
